Phenotype: EEG with spike-wave complexes
Species: Homo sapiens
Database: Human Phenotype Ontology gene annotations
Description: Complexes of spikes (<70 ms) and sharp waves (70-200 ms), which are sharp transient waves that have a strong association with epilepsy, in cerebral electrical activity recorded along the scalp by electroencephalography (EEG).
Identifier: HP:0010850
Parent terms: is a EEG with generalized epileptiform discharges
Child terms with annotated genes: EEG with irregular generalized spike and wave complexes (15); EEG with polyspike wave complexes (41); EEG with spike-wave complexes (2.5-3.5 Hz) (7); EEG with spike-wave complexes (>3.5 Hz) (4)

Genes with this phenotype in their diseases (50):
- AASS (aminoadipate-semialdehyde synthase): Hyperlysinemia (ORPHA:2203, frequent)
- ADGRV1 (adhesion G protein-coupled receptor V1): Genetic epilepsy with febrile seizure plus (ORPHA:36387, occasional)
- AP2M1 (adaptor related protein complex 2 subunit mu 1): intellectual developmental disorder 60 with seizures (OMIM:618587, 2/4)
- ARX (aristaless related homeobox): Early infantile developmental and epileptic encephalopathy (ORPHA:1934, occasional)
- CACNA1E (calcium voltage-gated channel subunit alpha1 E): Early infantile developmental and epileptic encephalopathy (ORPHA:1934, occasional)
- CACNB4 (calcium voltage-gated channel auxiliary subunit beta 4): episodic ataxia type 5 (OMIM:613855, 1/9); epilepsy, idiopathic generalized, susceptibility to, 9 (OMIM:607682, 1/11)
- CASK (calcium/calmodulin dependent serine protein kinase): Early infantile developmental and epileptic encephalopathy (ORPHA:1934, occasional)
- CDKL5 (cyclin dependent kinase like 5): Early infantile developmental and epileptic encephalopathy (ORPHA:1934, occasional)
- CPA6 (carboxypeptidase A6): familial temporal lobe epilepsy 5 (OMIM:614417, 1/4); Genetic epilepsy with febrile seizure plus (ORPHA:36387, occasional)
- CSTB (cystatin B): Unverricht-Lundborg syndrome (OMIM:254800, 2/3)
- DMXL2 (Dmx like 2): Early infantile developmental and epileptic encephalopathy (ORPHA:1934, occasional)
- FGF13 (fibroblast growth factor 13): Genetic epilepsy with febrile seizure plus (ORPHA:36387, occasional)
- GABRA1 (gamma-aminobutyric acid type A receptor subunit alpha1): developmental and epileptic encephalopathy, 19 (OMIM:615744, 2/3)
- GABRD (gamma-aminobutyric acid type A receptor subunit delta): Genetic epilepsy with febrile seizure plus (ORPHA:36387, occasional)
- GABRG2 (gamma-aminobutyric acid type A receptor subunit gamma2): Genetic epilepsy with febrile seizure plus (ORPHA:36387, occasional)
- GNAO1 (G protein subunit alpha o1): Early infantile developmental and epileptic encephalopathy (ORPHA:1934, occasional)
- GOSR2 (golgi SNAP receptor complex member 2): progressive myoclonic epilepsy type 6 (OMIM:614018, 4/6)
- GRIN1 (glutamate ionotropic receptor NMDA type subunit 1): Early infantile developmental and epileptic encephalopathy (ORPHA:1934, occasional)
- GRM7 (glutamate metabotropic receptor 7): Early infantile developmental and epileptic encephalopathy (ORPHA:1934, occasional)
- HCN1 (hyperpolarization activated cyclic nucleotide gated potassium channel 1): Genetic epilepsy with febrile seizure plus (ORPHA:36387, occasional)
- JKAMP (JNK1/MAPK8 associated membrane protein): neurodevelopmental disorder with seizures and impaired intellectual and language development (OMIM:621533, 1/1)
- KCNA1 (potassium voltage-gated channel subfamily A member 1): Early infantile developmental and epileptic encephalopathy (ORPHA:1934, occasional)
- LGI1 (leucine rich glioma inactivated 1): Early infantile developmental and epileptic encephalopathy (ORPHA:1934, occasional)
- NEUROD2 (neuronal differentiation 2): Early infantile developmental and epileptic encephalopathy (ORPHA:1934, occasional)
- PAFAH1B1 (platelet activating factor acetylhydrolase 1b regulatory subunit 1): Lissencephaly due to LIS1 mutation (ORPHA:95232, frequent)
- PGAP2 (post-GPI attachment to proteins 2): Hyperphosphatasia-intellectual disability syndrome (ORPHA:247262, occasional)
- PGAP3 (post-GPI attachment to proteins phospholipase 3): Hyperphosphatasia-intellectual disability syndrome (ORPHA:247262, occasional)
- PIGL (phosphatidylinositol glycan anchor biosynthesis class L): Hyperphosphatasia-intellectual disability syndrome (ORPHA:247262, occasional)
- PIGO (phosphatidylinositol glycan anchor biosynthesis class O): Hyperphosphatasia-intellectual disability syndrome (ORPHA:247262, occasional)
- PIGP (phosphatidylinositol glycan anchor biosynthesis class P): Early infantile developmental and epileptic encephalopathy (ORPHA:1934, occasional)
- PIGQ (phosphatidylinositol glycan anchor biosynthesis class Q): Early infantile developmental and epileptic encephalopathy (ORPHA:1934, occasional)
- PIGT (phosphatidylinositol glycan anchor biosynthesis class T): Intellectual disability-seizures-hypophosphatasia-ophthalmic-skeletal anomalies syndrome (ORPHA:369837, occasional)
- PIGV (phosphatidylinositol glycan anchor biosynthesis class V): Hyperphosphatasia-intellectual disability syndrome (ORPHA:247262, occasional)
- PIGW (phosphatidylinositol glycan anchor biosynthesis class W): Hyperphosphatasia-intellectual disability syndrome (ORPHA:247262, occasional)
- PIGY (phosphatidylinositol glycan anchor biosynthesis class Y): Hyperphosphatasia-intellectual disability syndrome (ORPHA:247262, occasional)
- PNKP (polynucleotide kinase 3'-phosphatase): Early infantile developmental and epileptic encephalopathy (ORPHA:1934, occasional)
- PRNP (prion protein (Kanno blood group)): Fatal familial insomnia (ORPHA:466)
- PRRT2 (proline rich transmembrane protein 2): Genetic epilepsy with febrile seizure plus (ORPHA:36387, occasional)
- RHOBTB2 (Rho related BTB domain containing 2): Early infantile developmental and epileptic encephalopathy (ORPHA:1934, occasional)
- SCN1A (sodium voltage-gated channel alpha subunit 1): Genetic epilepsy with febrile seizure plus (ORPHA:36387, occasional)
- SCN1B (sodium voltage-gated channel beta subunit 1): Early infantile developmental and epileptic encephalopathy (ORPHA:1934, occasional); Genetic epilepsy with febrile seizure plus (ORPHA:36387, occasional)
- SCN2A (sodium voltage-gated channel alpha subunit 2): Early infantile developmental and epileptic encephalopathy (ORPHA:1934, occasional); Genetic epilepsy with febrile seizure plus (ORPHA:36387, occasional)
- SCN8A (sodium voltage-gated channel alpha subunit 8): developmental and epileptic encephalopathy, 13 (OMIM:614558, 1/1)
- SCN9A (sodium voltage-gated channel alpha subunit 9): Genetic epilepsy with febrile seizure plus (ORPHA:36387, occasional)
- SIK1 (salt inducible kinase 1): Early infantile developmental and epileptic encephalopathy (ORPHA:1934, occasional)
- SLC25A22 (solute carrier family 25 member 22): Early infantile developmental and epileptic encephalopathy (ORPHA:1934, occasional)
- SLC32A1 (solute carrier family 32 member 1): Early infantile developmental and epileptic encephalopathy (ORPHA:1934, occasional); Genetic epilepsy with febrile seizure plus (ORPHA:36387, occasional)
- STX1B (syntaxin 1B): Genetic epilepsy with febrile seizure plus (ORPHA:36387, occasional)
- SYT1 (synaptotagmin 1): Infantile hypotonia-oculomotor anomalies-hyperkinetic movements-developmental delay syndrome (ORPHA:522077, occasional)
- TRIM8 (tripartite motif containing 8): Early infantile developmental and epileptic encephalopathy (ORPHA:1934, occasional)

Further genes annotated to more specific terms (36):
YWHAG, INPP4A, TBC1D24, PIK3CA, APC2, KCNQ3, CACNA1H, KCNA2, SAMD12, GRIN2A, SLC2A1, KCNC2, CPLX1, CHD2, EFHC1, CLCN2, SPTAN1, CILK1, PRICKLE1, STARD7, SCARB2, ADGRG1, SRPX2, SLC6A1, SETD1B,
PI4KA, JRK, PSAT1, GABRB3, YEATS2, KCNMA1, AKT3, MTOR, NEXMIF, COL4A2, SYNGAP1
